endosome to plasma membrane protein transport
Gallus gallus, Gene Ontology annotations

The directed movement of proteins from the endosome to the plasma membrane in transport vesicles.

Identifier: GO:0099638
Parent terms: is a intracellular protein transport; is a endocytic recycling; is a establishment of protein localization to plasma membrane; is a protein localization to plasma membrane
Child terms with annotated genes: neurotransmitter receptor transport, endosome to plasma membrane (7)
Aspect: biological process
Evidence codes: IBA biological aspect of ancestor; IEA electronic annotation

Genes annotated directly (4):
- RAB7A (RAB7A, member RAS oncogene family): involved in, IEA
- SORL1 (sortilin related receptor 1): involved in, IEA
- TUSC5 (tumor suppressor candidate 5): involved in, IBA
- VPS35 (VPS35 retromer complex component): involved in, IBA

Further genes annotated to more specific terms (6):
- RAB11A (RAB11A, member RAS oncogene family)
- GRIP1 (glutamate receptor interacting protein 1)
- NSG1 (neuronal vesicle trafficking associated 1)
- SCRIB (scribble planar cell polarity protein)
- LRRC7 (leucine rich repeat containing 7)
- GRIP2 (glutamate receptor interacting protein 2)
